Organism: Bos taurus
Source: Gene Ontology annotations
Aspect: biological process
Evidence codes: IEA electronic annotation; ISS sequence or structural similarity

Genes annotated directly (2):
- BMP4 (bone morphogenetic protein 4): involved in, IEA; ISS
- GATA3 (GATA binding protein 3): involved in, ISS

GO term: nephric duct formation
The developmental process pertaining to the initial formation of a nephric duct. A nephric duct is a tube that drains a primitive kidney.
Identifier: GO:0072179
Parent terms: is a epithelial tube formation; part of nephric duct morphogenesis
